# TUBGCP2

Organism: Homo sapiens
Source: Enrichr library BioPlex 2017
Set type: proteins that physically interact with the named protein or belong to its complex
Resource: http://bioplex.hms.harvard.edu/

Genes (17):
CHRM4, C5AR2, TXNDC12, LGALS3BP, MZT1, PACC1, MAS1, MZT2B, NPY2R, SPINT2, VIPR2, TUBGCP5, PTGER3, PTGIR, SLC37A3, OPRM1, TUBG2
